Organism: Mus musculus
Source: miEAA, miRTarBase mature

microRNAs (5):
mmu-miR-674-5p, mmu-miR-3473d, mmu-miR-3473c, mmu-miR-876-5p, mmu-miR-1897-5p

microRNA set: Ccr9
